Gene set: excitatory synapse
Species: Homo sapiens
Database: Harmonizome dataset COMPARTMENTS Curated Protein Localization Evidence Scores
Description: A synapse in which an action potential in the presynaptic cell increases the probability of an action potential occurring in the postsynaptic cell. (Gene Ontology, GO_0060076)
Set type: cellular component
Association: protein-cellular component associations by integrating evidence from manual literature curation
Measurement: association by literature curation

Genes (17):
- FGFR2 (fibroblast growth factor receptor 2)
- SYNDIG1 (synapse differentiation inducing 1)
- NLGN4X (neuroligin 4 X-linked)
- NLGN3 (neuroligin 3)
- NETO1 (neuropilin and tolloid like 1)
- SRPX2 (sushi repeat containing protein X-linked 2)
- SHANK1 (SH3 and multiple ankyrin repeat domains 1)
- GRIN1 (glutamate ionotropic receptor NMDA type subunit 1)
- DLG4 (discs large MAGUK scaffold protein 4)
- LRRTM2 (leucine rich repeat transmembrane neuronal 2)
- LRRTM1 (leucine rich repeat transmembrane neuronal 1)
- ACTR3 (actin related protein 3)
- SLC17A7 (solute carrier family 17 member 7)
- LRRC4 (leucine rich repeat containing 4)
- SYP (synaptophysin)
- SYT1 (synaptotagmin 1)
- NTRK2 (neurotrophic receptor tyrosine kinase 2)
